GO term: mitogen-activated protein kinase kinase kinase binding
Species: Xenopus laevis
Database: Gene Ontology annotations
Description: Binding to a mitogen-activated protein kinase kinase kinase, a protein that can phosphorylate a MAP kinase kinase.
Identifier: GO:0031435
Synonyms: MAPKKK binding
Parent terms: is a protein kinase binding
Aspect: molecular function
Evidence codes: IPI physical interaction

Genes annotated directly (1):
- ube2d4.L (ubiquitin conjugating enzyme E2 D4 L homeolog): enables, IPI with map3k10.L PMID:18021256
